# wing disc development (GO:0035220)

Organism: Drosophila melanogaster
Source: FlyEnrichr library GO Biological Process GeneRIF
Set type: genes linked to the term through PubMed papers that mention both

Genes (12):
Ada, cic, CSN1b, dpp, fra, hh, Mmp1, Nurf-38, shg, Stat92E, Ubx, wg
